microRNA set: regulation of cell cycle
Species: Homo sapiens
Database: miEAA, miRPathDB GO Biological process mature

microRNAs (164):
hsa-let-7a-5p, hsa-let-7b-5p, hsa-let-7c-5p, hsa-let-7g-3p, hsa-miR-100-5p, hsa-miR-101-3p, hsa-miR-103a-3p, hsa-miR-106a-5p, hsa-miR-106b-5p, hsa-miR-107, hsa-miR-10b-5p, hsa-miR-1181, hsa-miR-124-3p, hsa-miR-1246, hsa-miR-125a-5p, hsa-miR-125b-5p, hsa-miR-126-3p, hsa-miR-128-3p, hsa-miR-130a-3p, hsa-miR-130b-3p, hsa-miR-133a-5p, hsa-miR-133b, hsa-miR-138-5p, hsa-miR-141-3p, hsa-miR-142-3p,
hsa-miR-145-5p, hsa-miR-146a-5p, hsa-miR-148a-3p, hsa-miR-149-5p, hsa-miR-152-3p, hsa-miR-155-5p, hsa-miR-15a-5p, hsa-miR-15b-5p, hsa-miR-16-1-3p, hsa-miR-16-5p, hsa-miR-17-5p, hsa-miR-181a-5p, hsa-miR-181b-5p, hsa-miR-182-5p, hsa-miR-183-5p, hsa-miR-184, hsa-miR-185-5p, hsa-miR-186-5p, hsa-miR-187-3p, hsa-miR-18a-5p, hsa-miR-192-5p, hsa-miR-193b-3p, hsa-miR-195-5p, hsa-miR-196a-5p, hsa-miR-196b-5p,
hsa-miR-198, hsa-miR-199a-5p, hsa-miR-19a-3p, hsa-miR-19b-3p, hsa-miR-200a-3p, hsa-miR-200b-3p, hsa-miR-200c-3p, hsa-miR-200c-5p, hsa-miR-202-3p, hsa-miR-203a-3p, hsa-miR-205-5p, hsa-miR-20a-5p, hsa-miR-20b-5p, hsa-miR-21-3p, hsa-miR-21-5p, hsa-miR-212-3p, hsa-miR-215-5p, hsa-miR-22-3p, hsa-miR-221-3p, hsa-miR-222-3p, hsa-miR-223-3p, hsa-miR-25-3p, hsa-miR-26a-5p, hsa-miR-27a-3p, hsa-miR-27b-3p,
hsa-miR-29a-3p, hsa-miR-29b-3p, hsa-miR-301a-3p, hsa-miR-301b-3p, hsa-miR-30a-3p, hsa-miR-30a-5p, hsa-miR-30c-5p, hsa-miR-30e-5p, hsa-miR-3162-3p, hsa-miR-324-5p, hsa-miR-331-3p, hsa-miR-340-5p, hsa-miR-34a-5p, hsa-miR-34c-5p, hsa-miR-3617-5p, hsa-miR-376c-3p, hsa-miR-378a-3p, hsa-miR-422a, hsa-miR-423-3p, hsa-miR-424-5p, hsa-miR-4256, hsa-miR-4278, hsa-miR-429, hsa-miR-4295, hsa-miR-4428,
hsa-miR-449a, hsa-miR-451a, hsa-miR-454-3p, hsa-miR-4723-5p, hsa-miR-4750-3p, hsa-miR-487b-3p, hsa-miR-494-3p, hsa-miR-495-3p, hsa-miR-497-5p, hsa-miR-5003-5p, hsa-miR-503-5p, hsa-miR-519a-3p, hsa-miR-519b-3p, hsa-miR-519c-3p, hsa-miR-519d-3p, hsa-miR-524-5p, hsa-miR-548a-5p, hsa-miR-548ab, hsa-miR-548ac, hsa-miR-548ad-5p, hsa-miR-548ae-5p, hsa-miR-548ak, hsa-miR-548am-5p, hsa-miR-548ap-5p, hsa-miR-548aq-5p,
hsa-miR-548ar-5p, hsa-miR-548as-5p, hsa-miR-548at-5p, hsa-miR-548au-5p, hsa-miR-548ay-5p, hsa-miR-548b-5p, hsa-miR-548bb-3p, hsa-miR-548bb-5p, hsa-miR-548c-5p, hsa-miR-548d-3p, hsa-miR-548d-5p, hsa-miR-548h-3p, hsa-miR-548h-5p, hsa-miR-548i, hsa-miR-548j-5p, hsa-miR-548o-5p, hsa-miR-548w, hsa-miR-548y, hsa-miR-548z, hsa-miR-550a-3p, hsa-miR-559, hsa-miR-574-3p, hsa-miR-615-3p, hsa-miR-641, hsa-miR-6716-3p,
hsa-miR-6789-5p, hsa-miR-6826-5p, hsa-miR-6838-5p, hsa-miR-6870-5p, hsa-miR-7111-5p, hsa-miR-744-5p, hsa-miR-7849-3p, hsa-miR-885-5p, hsa-miR-92a-1-5p, hsa-miR-92a-3p, hsa-miR-92b-3p, hsa-miR-93-5p, hsa-miR-96-5p, hsa-miR-99a-5p
